ITSN1 (Homo sapiens): relations recorded in curated interaction databases

ITSN1 interacts with AATK (IntAct/BioGRID) [PMID 35384245]; ADAM12 (IntAct) [PMID 25825872]; ADAM15 (IntAct) [PMID 25825872]; AGFG1 (BioGRID) [PMID 22558309]; AGFG2 (BioGRID) [PMID 22558309]; ALOX5 (IntAct/BioGRID) [PMID 28514442, 33961781]; AMPH (BioGRID) [PMID 21712076]; ANKRD36 (IntAct) [PMID 35914814]; ANKRD54 (IntAct) [PMID 35914814]; ANXA2 (IntAct) [PMID 31160551]; AP1B1 (BioGRID) [PMID 33961781]; AP2A1 (IntAct/BioGRID/HPRD) [PMID 10336464, 28484035, 32203420]; AP2A2 (IntAct/BioGRID) [PMID 32203420]; AP2B1 (IntAct/BioGRID) [PMID 18654987, 22558309, 33961781, 34079125, 35044719, 35271311]; AP2M1 (IntAct/BioGRID) [PMID 26186194, 28514442, 32203420, 33961781, 35271311]; AP2S1 (IntAct/BioGRID) [PMID 28514442, 33961781, 35271311]; APEX1 (BioGRID) [PMID 28986522]; ARF6 (BioGRID) [PMID 22558309]; ARFIP2 (BioGRID) [PMID 22558309]; ARHGAP31 (IntAct/BioGRID/HPRD) [PMID 11744688, 18539136]; ASAP1 (BIND) [PMID 15719014]; ASAP2 (BIND/IntAct/BioGRID) [PMID 15719014, 18654987]; ATG9A (BioGRID) [PMID 34369648]; BECN1 (IntAct) [PMID 35914814]; BFSP1 (IntAct) [PMID 35914814].
ITSN1 interacts with BICD2 (BioGRID) [PMID 28718761]; BRCC3 (IntAct) [PMID 35914814]; BRWD3 (IntAct) [PMID 35914814]; BTF3 (BioGRID) [PMID 33644029]; CAT (IntAct/BioGRID) [PMID 32203420]; CBL (IntAct/BioGRID) [PMID 16914641, 18539136, 18654987, 21712076]; CBLB (BioGRID) [PMID 18539136]; CCDC24 (IntAct) [PMID 35914814]; CCNO (IntAct/BioGRID) [PMID 18654987]; CDC42 (BIND/IntAct/BioGRID/HPRD) [PMID 11584276, 12006984]; CEP85L (BioGRID) [PMID 22558309]; CFTR (IntAct) [PMID 36012204]; CLIP2 (IntAct/BioGRID) [PMID 22558309, 35914814]; CLTA (IntAct/BioGRID) [PMID 32203420, 34079125]; CLTB (BioGRID) [PMID 34079125]; CLTC (BioGRID/HPRD) [PMID 10336464, 22558309]; COG4 (IntAct) [PMID 35914814]; COPA (BioGRID) [PMID 32203420]; CSNK2B (IntAct/BioGRID) [PMID 21900206]; CTNNB1 (BIND) [PMID 15304487]; CTTN (BIND) [PMID 15719014]; CYTH1 (IntAct/BioGRID) [PMID 22558309, 35914814]; CYTH3 (IntAct) [PMID 35914814]; DAB1 (BioGRID) [PMID 28484035]; DAB2 (BioGRID) [PMID 22558309].
ITSN1 interacts with DBH (IntAct) [PMID 16874303]; DCAF15 (BioGRID) [PMID 31452512]; DENND4A (BIND) [PMID 14980218]; DES (BioGRID) [PMID 22558309]; DISC1 (BIND/IntAct/BioGRID/HPRD) [PMID 12812986, 22558309, 31413325]; DLGAP1 (IntAct/BioGRID) [PMID 22558309, 35914814]; DNAI7 (IntAct) [PMID 35914814]; DNAJA2 (IntAct) [PMID 35914814]; DNAJB11 (BioGRID) [PMID 32203420]; DNAJC5 (BioGRID) [PMID 33957083]; DNM1 (IntAct/BioGRID/HPRD) [PMID 10336464, 10373452, 15834155, 18539136]; DNM2 (IntAct/BioGRID/HPRD) [PMID 15834155, 16696976, 21900206]; DOCK4 (BioGRID) [PMID 32203420]; DST (IntAct) [PMID 35914814]; DSTN (BioGRID) [PMID 22939629]; DTX3 (IntAct/BioGRID) [PMID 26186194, 28514442, 33961781]; DVL2 (BioGRID) [PMID 34299191]; DYNC1H1 (IntAct) [PMID 35914814]; DYNC1LI2 (BioGRID) [PMID 28718761]; E2F4 (BIND) [PMID 15525513, 15782160]; ECH1 (IntAct/BioGRID) [PMID 32203420]; EEF1A1 (IntAct/BioGRID/HPRD) [PMID 16169070]; EGFR (IntAct/BioGRID) [PMID 16914641, 35384245]; EPHB2 (BioGRID/HPRD) [PMID 12389031]; EPN2 (BioGRID) [PMID 22558309].
ITSN1 interacts with EPS15 (IntAct/BioGRID/HPRD) [PMID 10064583, 22558309, 26344197, 32203420]; EPS15L1 (IntAct/BioGRID) [PMID 22558309, 26344197, 32203420, 33961781, 35271311, 35914814]; ESR1 (BIND) [PMID 15304487, 15345050, 16009131]; EXOC1 (IntAct) [PMID 35914814]; EZR (IntAct/BioGRID) [PMID 29568061, 32203420]; FAM131B (BioGRID) [PMID 28514442, 33961781]; FCHO1 (BioGRID) [PMID 27237791]; FCHO2 (BioGRID) [PMID 27237791]; FCHSD2 (BioGRID) [PMID 22558309]; FGFR1 (IntAct/BioGRID) [PMID 35384245]; FGFR4 (IntAct/BioGRID) [PMID 35384245]; FLOT1 (BioGRID) [PMID 34079125]; FNBP1 (BioGRID) [PMID 22558309]; FNBP4 (BioGRID) [PMID 22558309]; FOXA1 (BIND) [PMID 16009131]; GAREM2 (BioGRID) [PMID 22558309]; GATD1 (IntAct/BioGRID) [PMID 28514442, 33961781]; GCC1 (BioGRID) [PMID 22558309]; GFAP (IntAct) [PMID 35914814]; GJA1 (BioGRID) [PMID 34079125]; GJD3 (BioGRID) [PMID 34079125]; GNPTG (IntAct) [PMID 35914814]; GOLGA5 (BioGRID) [PMID 22558309]; GP6 (IntAct/DIP) [PMID 19940238]; H3-4 (BIND) [PMID 15680324].
ITSN1 interacts with H4C1 (BIND) [PMID 15345777]; H4C11 (BIND) [PMID 15345777]; H4C12 (BIND) [PMID 15345777]; H4C13 (BIND) [PMID 15345777]; H4C14 (BIND) [PMID 15345777]; H4C15 (BIND) [PMID 15345777]; H4C16 (BIND) [PMID 15345777]; H4C2 (BIND) [PMID 15345777]; H4C3 (BIND) [PMID 15345777]; H4C4 (BIND) [PMID 15345777]; H4C5 (BIND) [PMID 15345777]; H4C6 (BIND) [PMID 15345777]; H4C8 (BIND) [PMID 15345777]; H4C9 (BIND) [PMID 15345777]; HDX (BioGRID) [PMID 32203420]; HEATR6 (BIND) [PMID 16009131]; HIP1 (BioGRID) [PMID 22558309]; HNRNPK (IntAct) [PMID 35914814]; HRAS (HPRD) [PMID 12970366]; HSD17B4 (IntAct/BioGRID) [PMID 32203420]; HSPA4L (IntAct/BioGRID) [PMID 32203420]; HSPE1 (BioGRID) [PMID 32203420]; IFT74 (IntAct) [PMID 35914814]; IGBP1 (BioGRID) [PMID 22939629]; INPPL1 (IntAct) [PMID 18692052].
ITSN1 interacts with ITCH (BioGRID) [PMID 26613292]; ITSN2 (BioGRID) [PMID 22558309]; KCNK3 (IntAct) [PMID 36012204]; KHDRBS1 (BioGRID) [PMID 22745667]; KIF16B (BioGRID) [PMID 22558309]; KIF5A (IntAct/BioGRID/HPRD) [PMID 16169070, 35914814]; KIF5C (IntAct) [PMID 35914814]; KRAS (BioGRID) [PMID 34079125]; KRT222 (IntAct) [PMID 35914814]; KTI12 (BioGRID) [PMID 33417976]; LAMTOR1 (BioGRID) [PMID 34079125]; LMO3 (IntAct) [PMID 35914814]; LMO4 (IntAct/BioGRID/HPRD) [PMID 15231748, 35914814]; LSR (IntAct/BioGRID) [PMID 28514442, 33961781]; LYN (BioGRID) [PMID 34079125]; MAP3K20 (IntAct/BioGRID) [PMID 21900206]; MAPK6 (IntAct/BioGRID) [PMID 21900206]; MAPK8IP2 (IntAct/BioGRID) [PMID 21900206]; MCM2 (BioGRID) [PMID 32203420]; MED1 (BIND) [PMID 15989967]; MED11 (BIND) [PMID 15989967]; MED19 (BIND) [PMID 15989967]; MED21 (BIND) [PMID 15989967]; MED25 (BIND) [PMID 15989967]; MED4 (IntAct) [PMID 35914814].
ITSN1 interacts with MIB1 (BioGRID) [PMID 31462741]; MRPL20 (IntAct/BioGRID/HPRD) [PMID 16169070]; MTUS2 (BioGRID) [PMID 22558309]; MYH14 (IntAct) [PMID 35914814]; MYO6 (IntAct/BioGRID) [PMID 29467281]; NASP (IntAct) [PMID 35914814]; NCKIPSD (IntAct/BioGRID) [PMID 28514442, 33961781]; NECAP2 (IntAct/BioGRID) [PMID 26186194, 28514442]; NEFL (IntAct) [PMID 35914814]; NEFM (IntAct) [PMID 35914814]; NEMF (IntAct) [PMID 35914814]; NHERF2 (IntAct/BioGRID) [PMID 32203420]; NUP214 (IntAct/BioGRID) [PMID 32203420]; NUP93 (BioGRID) [PMID 32203420]; OCLN (BioGRID) [PMID 34079125]; OLFM1 (HPRD) [PMID 16169070]; PACSIN3 (BioGRID) [PMID 22558309]; PADI4 (BIND) [PMID 15345777]; PAK3 (BioGRID) [PMID 15824104]; PATL1 (BioGRID) [PMID 35271311]; PCMT1 (BioGRID) [PMID 32203420]; PDCD6IP (BioGRID) [PMID 22558309]; PDE2A (IntAct) [PMID 35914814]; PDE4D (BioGRID) [PMID 22558309]; PDIA3 (BioGRID) [PMID 32203420].
ITSN1 interacts with PDZD8 (IntAct) [PMID 35914814]; PEX14 (BioGRID) [PMID 34079125]; PFDN5 (IntAct/BioGRID) [PMID 18654987]; PFN1 (BioGRID) [PMID 34079125]; PHGDH (IntAct/BioGRID) [PMID 25036637]; PICALM (BioGRID) [PMID 22558309]; PIK3AP1 (IntAct/BioGRID) [PMID 18654987]; PIK3C2B (BioGRID) [PMID 22558309]; PIK3R1 (IntAct/BioGRID) [PMID 22558309, 35914814]; PIPSL (BioGRID) [PMID 33961781]; PITRM1 (HPRD) [PMID 11381094]; PLK1 (IntAct/BioGRID) [PMID 21900206]; POLR2A (BIND) [PMID 15899964, 16009131]; PPFIA2 (BioGRID) [PMID 22558309]; PPL (BioGRID) [PMID 22558309]; PREX1 (BioGRID) [PMID 22558309]; PRKCSH (BioGRID) [PMID 33961781]; PRRG4 (IntAct/BioGRID) [PMID 23873930]; PTPN23 (BioGRID) [PMID 34761192]; RAB11A (BioGRID) [PMID 34079125]; RAB11FIP2 (BioGRID) [PMID 22558309]; RAB35 (BioGRID) [PMID 34079125]; RAB5A (BioGRID) [PMID 22558309]; RABEP1 (BioGRID) [PMID 22558309]; RAD18 (IntAct/BioGRID) [PMID 26496610].
ITSN1 interacts with RAI14 (BioGRID) [PMID 22558309]; RALBP1 (IntAct) [PMID 35914814]; RBBP4 (BioGRID) [PMID 32203420]; RBL2 (BIND) [PMID 15525513]; REPS1 (IntAct/BioGRID) [PMID 20946875, 35914814]; REPS2 (IntAct) [PMID 35914814]; RHOB (BioGRID) [PMID 34079125]; RHOU (BioGRID) [PMID 31871319]; RIN3 (IntAct) [PMID 31413325]; RNASEH2A (BioGRID) [PMID 22939629]; RNF123 (BioGRID) [PMID 29676528]; RNF40 (BioGRID) [PMID 22558309]; RNF43 (BioGRID) [PMID 34702444]; RNPS1 (BioGRID) [PMID 33961781]; RPS6KA5 (IntAct/BioGRID) [PMID 21900206]; RRBP1 (IntAct) [PMID 35914814]; RUNDC3A (IntAct/BioGRID) [PMID 28514442, 33961781]; RUVBL1 (BioGRID) [PMID 32203420]; SCAI (IntAct) [PMID 35914814]; SCAMP1 (BioGRID/HPRD) [PMID 10777571]; SCOC (BioGRID) [PMID 22558309]; SCP2 (IntAct/BioGRID) [PMID 32203420]; SETD3 (BioGRID) [PMID 22939629]; SF3B4 (IntAct/BioGRID) [PMID 18654987]; SGIP1 (BioGRID) [PMID 20946875, 27237791, 33961781].
ITSN1 interacts with SH3GL2 (IntAct/BioGRID) [PMID 21900206]; SH3KBP1 (BioGRID) [PMID 19166927]; SHANK3 (IntAct/BioGRID) [PMID 21653829]; SIAH1 (IntAct) [PMID 35914814]; SKIC2 (BioGRID) [PMID 22939629]; SKIC3 (BioGRID) [PMID 22939629]; SMAP2 (BioGRID) [PMID 29395067]; SMARCC2 (IntAct/BioGRID/HPRD) [PMID 16169070]; SMC1A (IntAct) [PMID 35914814]; SMNDC1 (IntAct) [PMID 17353931]; SNAP23 (BioGRID/HPRD) [PMID 10373452]; SNAP25 (IntAct/BioGRID/HPRD) [PMID 10373452, 16874303, 35914814]; SNRNP70 (IntAct) [PMID 35914814]; SNX5 (IntAct/BioGRID) [PMID 16169070]; SNX6 (IntAct) [PMID 35914814]; SOS1 (IntAct/BioGRID/HPRD) [PMID 10716926, 15824104, 18539136, 20936779, 32203420, 35914814]; SOS2 (IntAct) [PMID 35914814]; SP1 (BIND) [PMID 14980218]; SPDL1 (BioGRID) [PMID 22558309]; SPECC1 (IntAct) [PMID 35914814]; SPRY2 (BioGRID) [PMID 22558309]; SPTAN1 (IntAct) [PMID 35914814]; SPTBN1 (IntAct) [PMID 35914814]; SSB (BioGRID) [PMID 32203420]; STON2 (BioGRID) [PMID 11381094].
ITSN1 interacts with STX6 (BioGRID) [PMID 34079125]; STX7 (BioGRID) [PMID 34079125]; SYNC (IntAct) [PMID 35914814]; SYNE1 (IntAct) [PMID 35914814]; SYNJ1 (IntAct/BioGRID/HPRD) [PMID 10373452, 18539136, 35914814]; SYNJ2 (BioGRID) [PMID 22558309]; TAF1 (BIND) [PMID 15899964]; TFG (IntAct/BioGRID) [PMID 26496610]; TGOLN2 (IntAct/BioGRID) [PMID 29568061]; TIPARP (BioGRID) [PMID 35439318]; TK1 (IntAct/BioGRID) [PMID 21900206]; TNRC6C (BioGRID) [PMID 29395067]; TP53 (BIND) [PMID 14980218]; TRAF3IP1 (IntAct) [PMID 35914814]; TRIM25 (BioGRID) [PMID 29117863]; TRIM5 (IntAct) [PMID 35914814]; TRIM67 (BioGRID) [PMID 36215168]; TRIM8 (BioGRID) [PMID 22558309]; TRPM7 (IntAct) [PMID 35914814]; TSG101 (IntAct/BioGRID) [PMID 15256501, 35914814]; TTC27 (IntAct) [PMID 35914814]; UBE2K (IntAct/BioGRID) [PMID 21900206]; UBQLN2 (BioGRID) [PMID 33277362]; UNC119 (IntAct/BioGRID/HPRD) [PMID 16169070]; UTP4 (IntAct/BioGRID) [PMID 32203420].
ITSN1 interacts with VIRMA (BioGRID) [PMID 29507755]; VLDLR (BioGRID) [PMID 28484035]; VWCE (BioGRID) [PMID 22558309]; WAS (BioGRID) [PMID 15824104, 18539136]; WASL (IntAct/BioGRID) [PMID 11584276, 18539136]; WBP11 (IntAct/BioGRID) [PMID 18654987, 35914814]; WHAMM (IntAct) [PMID 35914814]; WIPF3 (BioGRID) [PMID 28161632]; ZFC3H1 (IntAct) [PMID 35914814]; ZFPL1 (BioGRID) [PMID 34079125]; ZFPM2 (BioGRID) [PMID 22558309]; ZMYM5 (IntAct) [PMID 35914814]; ZRANB1 (BioGRID) [PMID 35944360]; ZYX (BioGRID) [PMID 34079125].